phosphatidylinositol-3-phosphate phosphatase activity
Dictyostelium discoideum, Gene Ontology annotations

Catalysis of the reaction: 1-phosphatidyl-1D-myo-inositol 3-phosphate + H2O = 1-phosphatidyl-1D-myo-inositol + phosphate.

Identifier: GO:0004438
Synonyms: phosphatidylinositol-3-phosphatase activity
Parent terms: is a phosphatidylinositol monophosphate phosphatase activity
Aspect: molecular function
Evidence codes: IBA biological aspect of ancestor; IEA electronic annotation; ISS sequence or structural similarity

Genes annotated directly (2):
- sac1 (hypothetical protein): enables, IEA; ISS
- DDB_G0289807 (hypothetical protein): enables, IEA; IBA

Genes annotated directly: enables, IBA (12):
DDB_G0289853, DDB_G0284481, DDB_G0269448, DDB_G0288731, DDB_G0278311, DDB_G0281845, DDB_G0290005, pats1, DDB_G0271610, DDB_G0293258, DDB_G0289857, DDB_G0269272
